Transcription factor: ZNF703 (zinc finger protein 703)
Species: Homo sapiens
Database: ChEA3 tissue library, breast
Content: genes co-expressed with the factor in samples of this tissue

Co-expressed genes (300):
PLPP5, NOVA1, TESMIN, FGFR1, PLPBP, CAPS, ERLIN2, NDUFA11, INSR, ASH2L, C1orf226, BRF2, RANBP3, AFF3, TM2D2, MAGED2, DNALI1, PLPPR3, FAAH, NXPH3, NECTIN2, NKAIN1, GRK2, NBPF6, RAB11FIP1,
NSD3, IRX5, VMAC, ANO1, SSH3, RERG, CACFD1, PIGQ, P4HTM, CAMSAP3, TJP3, REPIN1, ROGDI, NHERF1, TOB1, RGL2, ETNK2, WFS1, SLC52A3, ZNF768, BCAM, EFHD1, CCND1, SLC22A17, HDAC11,
TRAF4, PTOV1, CELSR1, MAPT, RUSF1, SCAMP4, GATA3, CXXC5, PDZD4, RAB11FIP3, STMN3, ATP6AP1, KDM4B, MARCKSL1, HMG20B, PPDPF, NR2F6, WBP1, PAK4, PIGT, H2AJ, STARD10, PCED1A, PGAP6, ALDH3B2,
UCKL1, NBPF4, SLC35E2B, TP53I11, AC005077.14, ANKRD13D, IFT140, BHLHE40, GLRA3, HID1, IFT27, CGN, ULK1, DDHD2, ZNF467, DDX5, KCNJ11, FBRS, SRMS, PATZ1, PPP1R37, RAB40C, ACVR1B, THNSL2, MYB,
TRIM3, NUMA1, CCDC106, IRX3, TBC1D9, SAMD10, XBP1, GIT1, RBM24, LMX1B, DDR1, MED25, MBD6, PLEKHH3, FAM234A, MCCC2, GSE1, TSPAN13, ARSD, TP53I13, MT-ND4, FOXA1, SPATA20, CERS4, SEPTIN5,
ARFIP2, TBC1D10B, SH3GLB2, SIGIRR, CYBC1, NHSL3, SLC39A11, DDAH2, NPEPL1, ZNF92, PRR36, TNRC18P1, EOLA1, NFATC4, MACROD1, CLSTN2, FAM110A, TBX3, ASB13, CORO1B, DNAL4, PYGO2, ZNF444, NECAB3, DTX3,
GLYR1, TLE3, ADGRL1, ARHGEF19, NPDC1, PRSS8, KIF12, RAB11FIP4, FLOT1, NME3, CNTNAP2, TCEA2, CRIP2, H1-10, PPP1R16A, PODXL2, ZNF213, FAM174B, AMDHD2, IGSF8, ABCA2, GABRD, TMC4, RARA, EPS8L1,
ZCCHC8, CYB5AP5, RHBDD2, VPS37C, INO80E, CELSR2, RHOB, ERBB3, MAPK13, SLC1A4, WDR90, MGRN1, TMEM132A, SPDEF, REEP6, NUDT16L1, RFNG, ELAPOR1, EPN3, RAB1B, RIMS4, CDK2AP2, WDR24, PRR12, ZNF316,
MIDN, CTTNBP2, AKR7A3, CYB561, LRCH4, GALNT6, DHX58, GDI1, EBF4, PIAS4, R3HDM2, FIZ1, ESR1, RSAD1, TNFSF13, RNFT1, SNRNP70, ARFGAP1, TMEM184A, FBRSL1, IRF2BP1, GPR137, GPAA1, GPS1, PLEKHH1,
NME4, SYVN1, SLC44A4, RAB6C, TNRC18, DHRS13, CISH, FOXO6, TMEM254, RHPN1, SCAF1, ARL6IP4, RHOT2, GRIPAP1, ZBTB7B, TCEA3, ARHGEF16, KRT19, ZSCAN18, DCAF10, PPP4C, RNF208, ANAPC2, DPP7, MARCHF9,
BBS1, TNK2, STK36, ATP6V0E2, RAB17, VAV3, SLC2A4RG, IQCE, MEIS3, PPFIA1, TSPOAP1, NAXD, CPLX1, ALG8, PIEZO2, SOX12, B4GALNT4, SPRYD3, VCX, SLC25A24P1, CUEDC1, TSPAN15, ATP6V0C, ZNF512B, EEIG1,
AGR3, RSF1, VCX3A, ALDOA, CA12, ZER1, CIRBP, METTL25B, KIFC2, LRRC45, FCGRT, GPRC5C, FASTK, EMSY, RTEL1, LZTS2, VCX2, B3GAT3, CCDC74B, SLC12A7, VCX3B, PAN2, CLCN7, SREBF1, CST3
